Organism: Mus musculus
Source: Mouse Genome Informatics, Mammalian Phenotype annotations of single-gene genotypes

Genes whose perturbation gives this phenotype (111):
- Agbl5 (ATP/GTP binding protein-like 5): Agbl5<tm1.2Ics>/Agbl5<tm1.2Ics> PMID:30635446
- Rbp4 (retinol binding protein 4, plasma): Rbp4<tm1.1Mma>/Rbp4<tm1.1Mma> PMID:16586441
- Hspa4 (heat shock protein family A (Hsp70) member 4): Hspa4<tm1Imad>/Hspa4<tm1Imad> PMID:21487003
- Mns1 (meiosis-specific nuclear structural protein 1): Mns1<tm1Jw>/Mns1<tm1Jw> PMID:22396656
- Osbp2 (oxysterol binding protein 2): Osbp2<tm1Arai>/Osbp2<tm1Arai> PMID:24245814
- Brdt (bromodomain, testis-specific): Brdt<tm1Djw>/Brdt<tm1Djw> PMID:17728347; Brdt<tm1a(EUCOMM)Wtsi>/Brdt<tm1a(EUCOMM)Wtsi> PMID:26994494
- Pafah1b1 (platelet-activating factor acetylhydrolase, isoform 1b, subunit 1): Pafah1b1<Gt(IRESBetageo)1Hha>/Pafah1b1<Gt(IRESBetageo)1Hha> PMID:13129914
- Piwil1 (piwi-like RNA-mediated gene silencing 1): Piwil1<tm1.1Embrp>/Piwil1<+> PMID:22121019
- Orai1 (ORAI calcium release-activated calcium modulator 1): Orai1<Gt(XL922)Byg>/Orai1<Gt(XL922)Byg> PMID:26969191
- Armc3 (armadillo repeat containing 3): Armc3<em1Lukf>/Armc3<em1Lukf> PMID:34428398
- Baz1a (bromodomain adjacent to zinc finger domain 1A): Baz1a<tm1.1Sky>/Baz1a<tm1.1Sky> PMID:24244200
- Rimbp3 (RIMS binding protein 3): Rimbp3<tm1Gxu>/Rimbp3<tm1Gxu> PMID:19091768
- Galnt3 (polypeptide N-acetylgalactosaminyltransferase 3): Galnt3<tm1Tok>/Galnt3<tm1Tok> PMID:23052838
- Creb3l4 (cAMP responsive element binding protein 3-like 4): Creb3l4<tm1Noj>/Creb3l4<tm1Noj> PMID:16999736
- Nf1 (neurofibromin 1): Nf1<Mhdadsk9>/Nf1<+> PMID:30571760
- Ube2j1 (ubiquitin-conjugating enzyme E2J 1): Ube2j1<tm1.2Hpl>/Ube2j1<tm1.2Hpl> PMID:25320092
- repro2: repro2/repro2 PMID:16920728
- Gt(ROSA)26Sor (gene trap ROSA 26, Philippe Soriano): Gt(ROSA)26Sor<tm1(RNU6-RNAi:Rad18)Wbaa>/Gt(ROSA)26Sor<+> PMID:21807948
- Arl2bp (ADP-ribosylation factor-like 2 binding protein): Arl2bp<em1Visu>/Arl2bp<em1Visu> PMID:31425546
- Ehd1 (EH-domain containing 1): Ehd1<tm1.2Haba>/Ehd1<tm1.2Haba> PMID:20359371
- Ccdc38 (coiled-coil domain containing 38): Ccdc38<em1Cya>/Ccdc38<em1Cya> PMID:35587122
- Adad2 (adenosine deaminase domain containing 2): Adad2<em3(IMPC)J>/Adad2<em3(IMPC)J> PMID:32665638; Adad2<em1Osb>/Adad2<em1Osb> PMID:36698249
- repro31: repro31/repro31
- Ccdc159 (coiled-coil domain containing 159): Ccdc159<em1Yingz>/Ccdc159<em1Yingz> PMID:38236177
- Cfap54 (cilia and flagella associated protein 54): Cfap54<Gt(IST10309B2)Tigm>/Cfap54<Gt(IST10309B2)Tigm> PMID:26224312
- Brd7 (bromodomain containing 7): Brd7<tm1.2Ligy>/Brd7<tm1.2Ligy> PMID:26878912
- repro26: repro26/repro26
- Rfx2 (regulatory factor X, 2 (influences HLA class II expression)): Rfx2<Gt(IST10638H11)Tigm>/Rfx2<Gt(IST10638H11)Tigm> PMID:26248850; Rfx2<tm1Hncs>/Rfx2<tm1Hncs> PMID:26853561
- Ehd4 (EH-domain containing 4): Ehd4<tm1.1Haba>/Ehd4<tm1.1Haba> PMID:20213691
- Meikin (meiotic kinetochore factor): Meikin<tm1Yow>/Meikin<tm1Yow> PMID:25533956
- Sirt1 (sirtuin 1): Sirt1<tm1Mcby>/Sirt1<tm1Mcby> PMID:12482959
- Pfn4 (profilin family, member 4): Pfn4<em1Hsc>/Pfn4<em1Hsc> PMID:35950913; Pfn4<em2Hsc>/Pfn4<em2Hsc> PMID:35950913
- Cul4a (cullin 4A): Cul4a<tm1.2Pra>/Cul4a<tm1.2Pra> PMID:21291880
- Fsip1 (fibrous sheath-interacting protein 1): Fsip1<em1Nali>/Fsip1<em1Nali> PMID:33901807
- Cetn1 (centrin 1): Cetn1<tm1.1Wbae>/Cetn1<tm1.1Wbae> PMID:23641067
- Parp11 (poly (ADP-ribose) polymerase family, member 11): Parp11<tm1(KOMP)Vlcg>/Parp11<tm1(KOMP)Vlcg> PMID:25673562
- Fancb (Fanconi anemia, complementation group B): Fancb<em1Shnk>/Fancb<em1Shnk> PMID:26123487
- swm2: swm2/swm2 PMID:16920728
- Septin12 (septin 12): Septin12<em1Lych>/Septin12<em1Lych> PMID:35547809
- Spmap2 (sperm microtubule associated protein 2): Spmap2<Tg(PDE5A)1Ynk>/Spmap2<Tg(PDE5A)1Ynk> PMID:10747865
- Map7 (microtubule-associated protein 7): Map7<Gt(ROSABetageo)1Sor>/Map7<Gt(ROSABetageo)1Sor> PMID:10837026
- Neurl1a (neuralized E3 ubiquitin protein ligase 1A): Neurl1a<tm1Led>/Neurl1a<tm1Led> PMID:11585928
- Ube2b (ubiquitin-conjugating enzyme E2B): Ube2b<tm1Jhjh>/Ube2b<tm1Jhjh> PMID:12784252
- Ncoa2 (nuclear receptor coactivator 2): Ncoa2<tm1.2Ipc>/Ncoa2<tm1.2Ipc> PMID:12138202
- Tbc1d21 (TBC1 domain family, member 21): Tbc1d21<em1Osb>/Tbc1d21<em1Osb> PMID:33536340
- Chd5 (chromodomain helicase DNA binding protein 5): Chd5<tm1.2Gmbr>/Chd5<tm1.2Gmbr> PMID:24252660
- Ewsr1 (Ewing sarcoma breakpoint region 1): Ewsr1<tm1Sblee>/Ewsr1<tm1Sblee> PMID:17415412
- Wipf3 (WAS/WASL interacting protein family, member 3): Wipf3<tm1Tta>/Wipf3<tm1Tta> PMID:17573773
- Herc2 (HECT and RLD domain containing E3 ubiquitin protein ligase 2): Herc2<J>/Herc2<J>
- Fads2 (fatty acid desaturase 2): Fads2<tm1Mtna>/Fads2<tm1Mtna> PMID:19351970
- Six5 (sine oculis-related homeobox 5): Six5<tm1Rdd>/Six5<tm1Rdd> PMID:15163633
- Zpbp (zona pellucida binding protein): Zpbp<tm1Zuk>/Zpbp<tm1Zuk> PMID:17664285
- Fshr (follicle stimulating hormone receptor): Fshr<tm1Saco>/Fshr<tm1Saco> PMID:11466221
- Tbpl1 (TATA box binding protein-like 1): Tbpl1<tm1Rgr>/Tbpl1<tm1Rgr> PMID:11352070
- Pafah1b2 (platelet-activating factor acetylhydrolase, isoform 1b, subunit 2): Pafah1b2<Gt(Betageo)1Cla>/Pafah1b2<Gt(Betageo)1Cla> PMID:12775763
- Rara (retinoic acid receptor, alpha): Rara<tm1Ipc>/Rara<tm1Ipc> PMID:15901285
- Spast (spastin): Spast<tm1a(KOMP)Wtsi>/Spast<tm1a(KOMP)Wtsi> PMID:36971361
- Spata6 (spermatogenesis associated 6): Spata6<tm1a(KOMP)Wtsi>/Spata6<tm1a(KOMP)Wtsi> PMID:25605924
- Lrguk (leucine-rich repeats and guanylate kinase domain containing): Lrguk<Kaos>/Lrguk<Kaos> PMID:25781171
- Nme5 (NME/NM23 family member 5): Nme5<tm1Lex>/Nme5<tm1Lex> PMID:21746835
- Actrt1 (actin-related protein T1): Actrt1<em1Xwei>/Y PMID:34422805
- Arsa (arylsulfatase A): Arsa<tm1Gie>/Arsa<tm1Gie> PMID:21965315
- Styxl1 (serine/threonine/tyrosine interacting-like 1): Styxl1<em1Xjg>/Styxl1<em1Xjg> PMID:38168070
- Poc1b (POC1 centriolar protein B): Poc1b<em1Xjzha>/Poc1b<em1Xjzha> PMID:37070736
- Fbxo24 (F-box protein 24): Fbxo24<em1Syu>/Fbxo24<em1Syu> PMID:38470475
- Hip1 (huntingtin interacting protein 1): Hip1<tm3Tsr>/Hip1<tm3Tsr> PMID:14998932
- Tsks (testis-specific serine kinase substrate): Tsks<em1Osb>/Tsks<em1Osb> PMID:36881620
- Slc12a2 (solute carrier family 12, member 2): Slc12a2<tm1Bhk>/Slc12a2<tm1Bhk> PMID:10683373; Slc12a2<tm2Bhk>/Slc12a2<tm2Bhk> PMID:10683373
- Psme4 (proteasome (prosome, macropain) activator subunit 4): Psme4<tm1Slek>/Psme4<tm1Slek> PMID:16581775; Psme4<tm1Tchi>/Psme4<tm1Tchi> PMID:23706739
- Spag4 (sperm associated antigen 4): Spag4<tm1(KOMP)Mbp>/Spag4<tm1(KOMP)Mbp> PMID:26621829; Spag4<tm1(KOMP)Mbp>/Spag4<tm1(KOMP)Mbp> PMID:29663073
- Hook1 (hook microtubule tethering protein 1): Hook1<azh>/Hook1<azh> PMID:12075009
- Ccdc42 (coiled-coil domain containing 42): Ccdc42<tm1(KOMP)Vlcg>/Ccdc42<tm1(KOMP)Vlcg> PMID:26945718
- Rbm5 (RNA binding motif protein 5): Rbm5<sda>/Rbm5<sda>
- Fancm (Fanconi anemia, complementation group M): Fancm<em1Qsh>/Fancm<em1Qsh> PMID:29895858
- Kdm4d (lysine (K)-specific demethylase 4D): Kdm4d<tm1Zuk>/Kdm4d<tm1Zuk> PMID:21293030
- Hsd17b4 (hydroxysteroid (17-beta) dehydrogenase 4): Hsd17b4<tm1Baes>/Hsd17b4<tm1Baes> PMID:16484321
- Krt19 (keratin 19): Krt19<tm1Alki>/Krt19<tm1Alki> PMID:16015579; Krt19<tm1Alki>/Krt19<+> PMID:16015579
- repro3: repro3/repro3 PMID:16920728
- Clip1 (CAP-GLY domain containing linker protein 1): Clip1<tm1.1Gal>/Clip1<tm1.1Gal> PMID:16230537; Clip1<tm1Gal>/Clip1<tm1Gal> PMID:16230537
- Necab2 (N-terminal EF-hand calcium binding protein 2): Necab2<tm1a(KOMP)Wtsi>/Necab2<tm1a(KOMP)Wtsi> PMID:24652767
- Csnk2a2 (casein kinase 2, alpha prime polypeptide): Csnk2a2<tm1Dcs>/Csnk2a2<tm1Dcs> PMID:10471512
- Spata22 (spermatogenesis associated 22): Spata22<tm1a(KOMP)Wtsi>/Spata22<tm1a(KOMP)Wtsi> PMID:28297563
- Sgms1 (sphingomyelin synthase 1): Sgms1<Gt(E201D11)Wrst>/Sgms1<Gt(E201D11)Wrst> PMID:27788151
- Tmf1 (TATA element modulatory factor 1): Tmf1<tm1Unir>/Tmf1<tm1Unir> PMID:20691678
- Oca2 (oculocutaneous albinism II): Oca2<p-6H>/Oca2<p-6H> PMID:5565073; Oca2<p-25H>/Oca2<p-25H> PMID:5565073
- olt (oligotriche): olt/olt PMID:1399832
- Hipk4 (homeodomain interacting protein kinase 4): Hipk4<tm1b(KOMP)Mbp>/Hipk4<tm1b(KOMP)Mbp> PMID:32163033
- Cfap65 (cilia and flagella associated protein 65): Cfap65<em1Yqt>/Cfap65<em1Yqt> PMID:34231842
- Golga2 (golgin A2): Golga2<tm1.2Baos>/Golga2<tm1.2Baos> PMID:28055014
- Fam170a (family with sequence similarity 170, member A): Fam170a<em1Osb>/Fam170a<em1Osb> PMID:32588889
- Bscl2 (BSCL2 lipid droplet biogenesis associated, seipin): Bscl2<tm1.2Gliu>/Bscl2<tm1.2Gliu> PMID:24778225
- Kdm3a (lysine (K)-specific demethylase 3A): Kdm3a<Gt(YHA186)Byg>/Kdm3a<Gt(YHA186)Byg> PMID:17943087; Kdm3a<tm1Jxu>/Kdm3a<tm1Jxu> PMID:19910458
- Tdrd1 (tudor domain containing 1): Tdrd1<tm1Chum>/Tdrd1<tm1Chum> PMID:17038506
- Katnal2 (katanin p60 subunit A-like 2): Katnal2<m1Anu>/Katnal2<m1Anu> PMID:29136647
- Rsph1 (radial spoke head 1 homolog (Chlamydomonas)): Rsph1<tm1Htan>/Rsph1<tm1Htan> PMID:18453535
- Cnot7 (CCR4-NOT transcription complex, subunit 7): Cnot7<tm1Tno>/Cnot7<tm1Tno> PMID:15107851
- Prm2 (protamine 2): Prm2<em1Hsc>/Prm2<em1Hsc> PMID:27833122; Prm2<em2Hsc>/Prm2<em2Hsc> PMID:27833122
- Tsga8 (testis specific gene A8): Tsga8<em1Ohbo>/Y PMID:33766931; Tsga8<em2Ohbo>/Tsga8<em2Ohbo> PMID:33766931
- Lipe (lipase E, hormone sensitive type): Lipe<tm1Gam>/Lipe<tm1Gam> PMID:11564684
- Ggnbp2 (gametogenetin binding protein 2): Ggnbp2<Gt(IST12476F10)Tigm>/Ggnbp2<Gt(IST12476F10)Tigm> PMID:28823874
- Tnp1 (transition protein 1): Tnp1<tm1Mlm>/Tnp1<tm1Mlm> PMID:10781074
- Ift56 (intraflagellar transport 56): Ift56<hop>/Ift56<hop> PMID:5088020
- Prss50 (serine protease 50): Prss50<em1Cajj>/Prss50<em1Cajj> PMID:33913480
- Cadm1 (cell adhesion molecule 1): Cadm1<tm1Momo>/Cadm1<tm1Momo> PMID:16382161
- Spata46 (spermatogenesis associated 46): Spata46<tm1Itl>/Spata46<tm1Itl> PMID:27488028
- Cstf2t (cleavage stimulation factor, 3' pre-RNA subunit 2, tau): Cstf2t<tm1Ccma>/Cstf2t<tm1Ccma> PMID:18077340
- Actl9 (actin-like 9): Actl9<em1Glin>/Actl9<em1Glin> PMID:33626338
- Spem2 (SPEM family member 2): Spem2<em1Smoc>/Spem2<em1Smoc> PMID:38421455
- Sox30 (SRY (sex determining region Y)-box 30): Sox30<tm1a(KOMP)Wtsi>/Sox30<tm1a(KOMP)Wtsi> PMID:29247201
- Kcnj6 (potassium inwardly-rectifying channel, subfamily J, member 6): Kcnj6<wv>/Kcnj6<wv> PMID:10766925; Kcnj6<wv>/Kcnj6<+> PMID:7760215
- Tulp2 (TUB like protein 2): Tulp2<em1Huizh>/Tulp2<em1Huizh> PMID:33763418

Further genes annotated to more specific terms (98):
Acox1 Acvr2a Agfg1 Agpat1 Amph Atm Axdnd1 Brme1 Btbd18 Camk4 Ccdc146 Ccdc181 Ccdc183 Cep63 Cep78 Cfap119 Cfap53 Cfap58 Cfap69 Cib4 Cntd1 Ct55 Cyp19a1 Dcaf17 Ddias
Ddr2 Dhh Dlec1 Dmrtc2 Dnaja1 Dpy19l2 Drc1 Drc7 Dynlt2b Eif2s3y Fshb Ghr Gmnc Gtf2a1 H3f4 Henmt1 Hspbp1 Insl3 Ip6k1 Iqcn Katnal1 Katnb1 Kcng4 Kctd19 Kiss1
Kiss1r Kpna6 Lama2 Lhb Lrrc46 Lztfl1 Map2 Mcph1 Mkrn2 Mov10l1 Npepps Pfn3 Pld6 Ppp1cc Prdm9 Psma8 Pth2 Ranbp9 Rbmxl2 repro21 Rnf216 Rsph6a Sbf1 Sec23ip Sgo2a
Sgpl1 Slc19a2 Smap2 Sox8 Spag17 Spata20 Spdya Spo11 Sppl2c Styx Sun3 t Tasp1 Tdrd12 Terc Tsc22d3 Tssk3 Usp1 Vrk1 Wdr62 Wfdc15a Zc3hc1 Zmym3

Phenotype: abnormal spermatid morphology
any structural anomaly of the male germ cells that without further cell division give rise to mature spermatozoa
Identifier: MP:0006380
Parent terms: is a abnormal spermatogenesis; is a abnormal male germ cell morphology
Child terms with annotated genes: abnormal manchette morphology (44); abnormal round spermatid morphology (26); abnormal elongated spermatid morphology (52); increased spermatid number (2); decreased spermatid number (95)
